Organism: Drosophila melanogaster
Source: Alliance of Genome Resources disease annotations
Evidence codes: IEA electronic annotation

Associated genes (1):
- Moe (Moesin): implicated via orthology, IEA based on RDX (Hsa)

Disease: autosomal recessive nonsyndromic deafness 24
An autosomal recessive nonsyndromic deafness that is characterized by prelingual onset with severe to profound, stable hearing loss and has material basis in mutation in the RDX gene on chromosome 11q22.
Identifier: DOID:0110482
Synonyms: autosomal recessive deafness 24; AUTOSOMAL RECESSIVE NONSYNDROMIC HEARING LOSS 24; DFNB24; RDX-RELATED CONDITION
Parent terms: is a autosomal recessive nonsyndromic deafness
